Relations of Homo sapiens ADRA1A in MSigDB transcription factor motif sets, through Pathway Commons

ADRA1A has its expression controlled by BACH1; BACH2; HNF4A; JUN; NFE2; TCF3; TFCP2; VSX1.